Organism: Homo sapiens
Source: Orphanet rare diseases and associated genes

Associated genes (11):
- WDR19 (WD repeat domain 19): disease-causing germline mutation(s), PMID:22019273 PMID:22791528
- TTC21B (tetratricopeptide repeat domain 21B): disease-causing germline mutation(s), PMID:21258341 PMID:22791528
- DYNC2I2 (dynein 2 intermediate chain 2): disease-causing germline mutation(s), PMID:24183451
- DYNC2I1 (dynein 2 intermediate chain 1): disease-causing germline mutation(s), PMID:23910462
- DYNC2H1 (dynein cytoplasmic 2 heavy chain 1): disease-causing germline mutation(s), PMID:23456818 PMID:23339108
- DYNC2LI1 (dynein cytoplasmic 2 light intermediate chain 1): disease-causing germline mutation(s), PMID:26077881
- IFT140 (intraflagellar transport 140): disease-causing germline mutation(s), PMID:22503633 PMID:23418020 PMID:24009529
- KIAA0753 (KIAA0753): disease-causing germline mutation(s), PMID:29138412
- IFT80 (intraflagellar transport 80): disease-causing germline mutation(s), PMID:17468754
- IFT172 (intraflagellar transport 172): disease-causing germline mutation(s), PMID:24140113
- CEP120 (centrosomal protein 120): disease-causing germline mutation(s), PMID:25361962

Disease: Jeune syndrome
Jeune syndrome, also called asphyxiating thoracic dystrophy, is a short-rib dysplasia characterized by a narrow thorax, short limbs and radiological skeletal abnormalities including 'trident' aspect of the acetabula and metaphyseal changes.
Identifier: ORPHA:474
Parent terms: is a Short rib-polydactyly syndrome; is a Genetic renal tubular disease; is a Renal ciliopathy; is a Retinal ciliopathy; is a Rare renal tubular disease; is a Rare disorder potentially indicated for kidney transplant
